# Lu 19005 CTD 00003866

Organism: Homo sapiens
Source: Enrichr library DSigDB
Set type: genes related to a drug: targets, kinase assay hits, perturbation signatures and literature links
Resource: http://tanlab.ucdenver.edu/DSigDB/DSigDBv1.0/

Genes (25):
TDP1, NFKB1, SLC6A3, CYP2D6, MAP4K2, AHR, NPBWR1, UBE2N, THPO, DRD1, ATXN2, TAAR1, CYP2C19, MTOR, SLC6A2, TP53, MDM4, CYP1A2, CYP3A4, SLC6A4, DLD, EIF4G1, ATAD5, MDM2, OXTR
